R8stL
Caenorhabditis elegans, WormBase anatomy annotations

Post-embryonic cell of pedigree TL.appaaapp, male sensory rays, structural cell.

Identifier: WBbt:0003986
Synonyms: TL.appaaapp
Parent terms: is a post-embryonic cell; is a ray structural cell; part of ray 8 left

Genes expressed here (10):
- smp-2 (Sema domain-containing protein): uncertain, WBPaper00005258
- eff-1 (Protein kinase domain-containing protein): uncertain, WBPaper00005122
- sin-3 (Paired amphipathic helix protein sin-3): WBPaper00029394
- srd-1 (Serpentine receptor class delta-1): WBPaper00002314
- unc-130 (Forkhead box protein unc-130): WBPaper00004380
- rcan-1 (Calcipressin-like protein): uncertain, WBPaper00005829
- ram-5 (ZP domain-containing protein): WBPaper00004197
- hsp-43 (SHSP domain-containing protein): uncertain, WBPaper00004387
- mab-7 (Protein male abnormal 7): WBPaper00031131
- chn-1 (E3 ubiquitin-protein ligase CHIP): uncertain, WBPaper00006537

Genes expressed here: uncertain, WBPaper00013489 (13):
- ces-2 (Transcription factor ces-2)
- twk-9 (Potassium channel domain-containing protein;TWiK family of potassium channels protein 9)
- hlh-10 (Helix-loop-helix protein 10)
- tbb-4 (Tubulin beta-4 chain)
- cwp-3 (Coexpressed With Polycystins)
- srw-140 (G-protein coupled receptors family 1 profile domain-containing protein)
- cwp-2 (uncharacterized protein)
- egl-46 (Transcription factor egl-46)
- cwp-1 (uncharacterized protein)
- cwp-4 (Coexpressed With Polycystins)
- AH6.3 (uncharacterized protein)
- ceh-48 (One cut domain family member)
- aptf-4 (Transcription factor aptf-4)
